LINC02774
Homo sapiens, Enrichr library lncHUB lncRNA Co-Expression

Set type: genes whose expression correlates most with the named gene across public RNA-seq samples
Resource: https://amp.pharm.mssm.edu/lnchub/

Genes (100):
MEGF11, PCDHGB4, GDAP1L1, VXN, OLIG1, ADAM22, SHD, OPCML, CMTM5, MMD2, LRRTM3, B3GAT1, FXYD6, PCDHGA9, ASIC1, PCDHGA3, APC2, PCDHGB5, DRP2, ADGRB3, SYT11, ATCAY, AMER2, LHFPL4, PCDHGA2,
PCDHGC3, GRIK2, SCD5, MAP2, KCNJ10, SLAIN1, EPN2, ATAT1, KCNJ9, GRIA4, DSCAML1, PDZD4, PCDHGB7, PCDHGB2, CSPG5, APBA2, CLASP2, BCAN, GRIK4, LRRTM2, TNR, GAREM2, PCDHGC5, PCDHGB3, NRSN1,
PLPPR1, RFTN2, ZDHHC22, PCDHGA7, PCDHGA4, RASSF2, NRXN2, SOX8, PCDHGA11, RTP5, MTCL3, MTSS2, CRMP1, OLIG2, SLC35F1, CDH10, GALNT13, DSCAM, PCDHGA12, NCAM1, TMOD2, NLGN3, GPR45, PCDHGC4, RTN1,
PCDHGA5, ATP6V1G2, FGFBP3, ELFN2, TMEM132B, SNTG1, PCDHGB6, RND2, PCDHGA6, TNK2, LHFPL3, TRIM9, PCDHGA1, SEPTIN3, PCDHGA10, GPM6A, PCDHGA8, MIR9-1HG, PHYHIPL, PCDHGB1, NRXN1, SHISA7, NLGN2, GRIA3, SHC3
